Organism: Canis lupus familiaris
Source: Gene Ontology annotations
Aspect: molecular function
Evidence codes: IBA biological aspect of ancestor; IEA electronic annotation

Genes annotated directly (1):
- NAGLU (N-acetyl-alpha-glucosaminidase): enables, IEA; IBA

GO term: alpha-N-acetylglucosaminidase activity
Catalysis of the hydrolysis of terminal non-reducing N-acetyl-D-glucosamine residues in N-acetyl-alpha-D-glucosaminides.
Identifier: GO:0004561
Parent terms: is a hexosaminidase activity
